Organism: Gallus gallus
Source: miRDB v6.0
Method: targets predicted by MirTarget, scored from 50 to 100; a score above 80 is most likely real

Predicted targets, score 80 to 90 (187):
ADRA1A ANAPC10 ANGEL1 ANKS1A ARF4 ARHGAP20B ARHGEF33 ARID4A B3GALT6 BCAT1 BCL9 BEND4 BHLHE40 C19orf12 C1orf21 C1QTNF3 CA7 CASK CBLN2 CBP3B2 CBP3B4A CCDC186 CENPW CEP135 CEP85
CFL2 CHRNB3 CHST1 CHST13 CLCN4 CLTC CLUL1 CLVS2 CNNM2 CP CRB1 CRTC1 CSNK1D CSPG4B CTTNBP2 CUX1 CXXC5 CYSLTR1 DCUN1D1 DGKD DNAJC11 DNAJC12 DNM1L DVL1 DZIP1
EFCAB2 EPB41L3 ERBB4 ERP44 FAF1 FAM84B FHDC1 FRMD4A FRRS1L G3BP1 GALNT5 GAN GLDC GLIS1 GLTSCR1L GPATCH2L GRB2 GRIA4 GUCY1A2 GUCY1A3 H6PD HACD2 HDGFRP3 HECW2 HMBOX1
HMG20A HOXA5 IKZF2 IMPAD1 ITM2A KCTD20 KCTD4 KDM3A KIF13A KIF13B KIF1B KLC1 KPNA1 KPNA2 LEPROT LIG4 LIN9 LOC101750112 LOC418667 LOC426193 LRCH2 LRIG3 LRRC47 MAP3K9 MAPK14
MARVELD2 METTL4 MLXIP MOB3C MTFR2 MYPN NCBP2 NRCAM NREP NUDT4 NUP210 OSBPL3 OSBPL6 PAFAH1B2 PCDH9 PCMTD2 PDIA6 PEX26 PGM1 PHC3 PHF12 PLXDC2 PMP22 PNO1 POLD3
PPP1R13B PRTFDC1 PSMD14 PSMG1 PTTG1IP2 PUM1 PXYLP1 RAB11A RAB11FIP3 RAB11FIP4 RAB8B RAPGEF2 RBMS3 RERE RGS12 RIMS1 RPS6KA1 RPS6KA6 RTF1 S1PR3 SCN1A SGCD SKI SLC17A5 SLC24A3
SLC38A6 SLC39A10 SLC39A9 SLC44A1 SLC4A7 SNTG1 SPPL2A STAC STARD4 STEAP2 STRBP SUCLG2 SV2C SYNM TBC1D12 THAP12 THAP5 THNSL1 THOC2 TMEM123 TSHZ1 TSHZ2 TTC14 TUBB2A UBE2E3
UGGT1 UROS USP47 VAT1 VTCN1L WDR26 WIPF1 ZBTB20 ZEB1 ZFAND5 ZNF148 ZNF706

Predicted targets, score 90 to 100 (93):
- NDUFA10 (NADH:ubiquinone oxidoreductase subunit A10)
- PPP6R3 (protein phosphatase 6 regulatory subunit 3)
- FUBP1 (far upstream element binding protein 1)
- HIVEP1 (human immunodeficiency virus type I enhancer binding protein 1)
- NSF (N-ethylmaleimide sensitive factor, vesicle fusing ATPase)
- RAB14 (RAB14, member RAS oncogene family)
- ESRP2 (epithelial splicing regulatory protein 2)
- SYNJ1 (synaptojanin 1)
- CAPN6 (calpain 6)
- OPRM1 (opioid receptor mu 1)
- NOL4 (nucleolar protein 4)
- ZNF704 (zinc finger protein 704)
- MIER3 (MIER family member 3)
- DPYSL2 (dihydropyrimidinase like 2)
- EED (embryonic ectoderm development)
- SH3BP4 (SH3 domain binding protein 4)
- SIPA1L2 (signal induced proliferation associated 1 like 2)
- DTD1 (D-tyrosyl-tRNA deacylase 1)
- UBXN7 (UBX domain protein 7)
- CDK6 (cyclin dependent kinase 6)
- OGFRL1 (opioid growth factor receptor like 1)
- KCND2 (potassium voltage-gated channel subfamily D member 2)
- PSD3 (pleckstrin and Sec7 domain containing 3)
- BCL9L (BCL9 like)
- PDZD8 (PDZ domain containing 8)
- CAPN9 (calpain 9)
- UBE2D2 (ubiquitin conjugating enzyme E2 D2)
- CDKN1B (cyclin dependent kinase inhibitor 1B)
- CHMP2B (charged multivesicular body protein 2B)
- RUNDC3B (RUN domain containing 3B)
- GABRA2 (gamma-aminobutyric acid type A receptor alpha2 subunit)
- PROSER1 (proline and serine rich 1)
- PHF21A (PHD finger protein 21A)
- MPP4 (membrane palmitoylated protein 4)
- NF1 (neurofibromin 1)
- TBR1 (T-box, brain, 1)
- BOD1L1 (biorientation of chromosomes in cell division 1 like 1)
- MAP4K4 (mitogen-activated protein kinase kinase kinase kinase 4)
- PTPN3 (protein tyrosine phosphatase, non-receptor type 3)
- DPT (dermatopontin)
- SCAI (suppressor of cancer cell invasion)
- PAK3 (p21 (RAC1) activated kinase 3)
- SLC6A11 (solute carrier family 6 member 11)
- ANO10 (anoctamin 10)
- ONECUT2 (one cut homeobox 2)
- ATRN (attractin)
- ZZZ3 (zinc finger ZZ-type containing 3)
- SLC4A8 (solute carrier family 4 member 8)
- DNAJB6 (DnaJ heat shock protein family (Hsp40) member B6)
- RABGAP1 (RAB GTPase activating protein 1)
- CRMP1 (collapsin response mediator protein 1)
- TSLIG3B (tRNA splicing ligase complex subunit 3B)
- UBE2K (ubiquitin conjugating enzyme E2 K)
- VAT1L (vesicle amine transport 1 like)
- LARP6 (La ribonucleoprotein 6, translational regulator)
- EDIL3 (EGF like repeats and discoidin domains 3)
- RGS7 (regulator of G protein signaling 7)
- TMEM177 (transmembrane protein 177)
- WTAP (Wilms tumor 1 associated protein)
- CDKL1 (cyclin dependent kinase like 1)
- FZD4 (frizzled class receptor 4)
- WAC (WW domain containing adaptor with coiled-coil)
- USP34 (ubiquitin specific peptidase 34)
- MSI2 (musashi RNA binding protein 2)
- GNA12 (G protein subunit alpha 12)
- RUMY1 (regulator of UNG2 and MKLN1 interacting yippee protein 1)
- CAMK2D (calcium/calmodulin dependent protein kinase II delta)
- CTBP1 (C-terminal binding protein 1)
- MAGI2 (membrane associated guanylate kinase, WW and PDZ domain containing 2)
- RAB7A (RAB7A, member RAS oncogene family)
- OTUD4 (OTU deubiquitinase 4)
- TBC1D8B (TBC1 domain family member 8B)
- LOC770883 (lipase member M-like)
- PEAK1 (pseudopodium enriched atypical kinase 1)
- TCEB1 (transcription elongation factor B subunit 1)
- PTPRB (protein tyrosine phosphatase, receptor type B)
- TMEM33 (transmembrane protein 33)
- RBFOX1 (RNA binding fox-1 homolog 1)
- CD151 (CD151 molecule)
- ENPP4 (ectonucleotide pyrophosphatase/phosphodiesterase 4 (putative))
- CREB3L2 (cAMP responsive element binding protein 3 like 2)
- COL11A1 (collagen type XI alpha 1 chain)
- LRPPRC (leucine rich pentatricopeptide repeat containing)
- XPO1 (exportin 1)
- LATS1 (large tumor suppressor kinase 1)
- SLC29A3 (solute carrier family 29 member 3)
- ZCCHC10 (zinc finger CCHC-type containing 10)
- ZDHHC14 (zinc finger DHHC-type containing 14)
- SSBP2 (single stranded DNA binding protein 2)
- MKRN2 (makorin ring finger protein 2)
- CALB1 (calbindin 1)
- MCTP2 (multiple C2 and transmembrane domain containing 2)
- SYT1 (synaptotagmin 1)

Transcript models since retired from RefSeq, score 80 or more (195):
XM_001233229, XM_003641670, XM_003642212, XM_004935339, XM_004935657, XM_004936544, XM_004937339, XM_004937722, XM_004937723, XM_004937725, XM_004937731, XM_004938087, XM_004938330, XM_004940143, XM_004940831, XM_004941906, XM_004942018, XM_004942659, XM_004942813, XM_004945034, XM_004945336, XM_004945338, XM_004945340, XM_004949410, XM_015274672,
XM_015274753, XM_015274758, XM_015275955, XM_015275979, XM_015276716, XM_015277123, XM_015277124, XM_015277581, XM_015277800, XM_015277805, XM_015278173, XM_015278174, XM_015278175, XM_015278176, XM_015278177, XM_015278178, XM_015278179, XM_015278182, XM_015278183, XM_015278324, XM_015278513, XM_015278514, XM_015278515, XM_015278625, XM_015278687,
XM_015278728, XM_015278735, XM_015278736, XM_015278738, XM_015278739, XM_015278740, XM_015278742, XM_015278775, XM_015278844, XM_015278895, XM_015278958, XM_015278973, XM_015279424, XM_015279844, XM_015279846, XM_015279847, XM_015279848, XM_015279914, XM_015280202, XM_015280228, XM_015280371, XM_015280436, XM_015280515, XM_015280557, XM_015280558,
XM_015280559, XM_015280560, XM_015280562, XM_015280580, XM_015280683, XM_015280706, XM_015280741, XM_015280850, XM_015281142, XM_015281390, XM_015281831, XM_015281832, XM_015281833, XM_015281836, XM_015281838, XM_015281968, XM_015282045, XM_015282047, XM_015282061, XM_015282080, XM_015282271, XM_015282565, XM_015282570, XM_015282582, XM_015282619,
XM_015282943, XM_015282946, XM_015283846, XM_015283855, XM_015283859, XM_015283863, XM_015283887, XM_015283889, XM_015283946, XM_015284051, XM_015284053, XM_015284279, XM_015284394, XM_015284396, XM_015284397, XM_015284398, XM_015284526, XM_015285120, XM_015285126, XM_015285256, XM_015285321, XM_015285322, XM_015285323, XM_015285324, XM_015285325,
XM_015285326, XM_015285327, XM_015285328, XM_015285483, XM_015286047, XM_015286157, XM_015286779, XM_015286784, XM_015286785, XM_015287746, XM_015287748, XM_015288400, XM_015288580, XM_015288794, XM_015288799, XM_015288805, XM_015288813, XM_015288956, XM_015289174, XM_015289445, XM_015289489, XM_015289967, XM_015290039, XM_015290560, XM_015291195,
XM_015292628, XM_015292636, XM_015292645, XM_015292652, XM_015292661, XM_015292665, XM_015293903, XM_015293904, XM_015293906, XM_015294589, XM_015294593, XM_015294594, XM_015294595, XM_015295376, XM_015295378, XM_015295632, XM_015295634, XM_015295638, XM_015295639, XM_015295800, XM_015296167, XM_015296168, XM_015296170, XM_015296171, XM_015296172,
XM_015296173, XM_015296176, XM_015296177, XM_015296178, XM_015296180, XM_015296182, XM_015296183, XM_015296185, XM_015296996, XM_015297142, XM_015297304, XM_015298822, XM_015298862, XM_015298864, XM_015299443, XM_015300383, XM_015300384, XM_015300776, XM_417330, XM_419869

microRNA: gga-miR-6704-5p
